Compound: GW301784X
Species: Homo sapiens
Database: DSigDB
Evidence: kinase inhibitor profiling, GSK panel

Targets (2):
- CDK3 (cyclin dependent kinase 3): 11.47% of control activity at 1uM
- CDK2 (cyclin dependent kinase 2): 12.69% of control activity at 0.1uM; 6.39% of control activity at 1uM
